GO Molecular Function 2018
Organism: Drosophila melanogaster
Source: FlyEnrichr
Each entry lists genes annotated to a Gene Ontology molecular function.

CG45063, CG45062, rdgB, SPoCk, PMCA, SERCA (calcium-transporting ATPase activity (GO:0005388))
unc-45, CG15120, Cyp40, spag, CG17349, STUB1 (Hsp90 protein binding (GO:0051879))
APC4, ckn, Sbf, arm, Mbs (phosphatase binding (GO:0019902))
cpo, Slbp, Sbp2, sm, snf (RNA stem-loop binding (GO:0035613))
SdhAL, Sirup, SdhD, SdhCL, SdhC, SdhB, SdhA (succinate dehydrogenase (ubiquinone) activity (GO:0008177))
Etf-QO, CG9410, SdhD, SdhCL, SdhC, SdhB, UQCR-Q (ubiquinone binding (GO:0048039))
SdhAL, Sirup, SdhD, SdhCL, SdhC, SdhB, SdhA (succinate dehydrogenase activity (GO:0000104))
prt, Vmat, SerT, Ent3, DAT (monoamine transmembrane transporter activity (GO:0008504))
Shawl, Shab, Sh, KCNQ, Shaw (delayed rectifier potassium channel activity (GO:0005251))
U2af50, CG3294, LS2, U2af38, Slu7 (pre-mRNA 3'-splice site binding (GO:0030628))
Snup, msk, snRNP-U1-70K, sm, snf, Prp8 (U1 snRNA binding (GO:0030619))
U2A, Snup, msk, snf, Prp8 (U2 snRNA binding (GO:0030620))
aru, Sos, pbl, Vav, mbc, sif (Rac guanyl-nucleotide exchange factor activity (GO:0030676))
ver, RPA1, moi, mre11, rad50, Ssdp, tea (sequence-specific single stranded DNA binding (GO:0098847))
trp, Orai, Stim, Trpgamma, trpl (store-operated calcium channel activity (GO:0015279))
Pal1, CG5235, Phm, olf413, Skel, Tbh (oxidoreductase activity, acting on paired donors, with incorporation or reduction of molecular oxygen, reduced ascorbate as one donor, and incorporation of one atom of oxygen (GO:0016715))
sd, EcR, Tgi, hth, brm (transcription coactivator binding (GO:0001223))
CG42260, CngA, Trpml, jp, CngB, Orco, Trpm, Cngl (intracellular ligand-gated ion channel activity (GO:0005217))
CG11975, Hip1, Trpml, Atg18a, Atg18b (phosphatidylinositol-3,5-bisphosphate binding (GO:0080025))
Ttd14, sau, dsh, rdgB, baz (phosphatidic acid binding (GO:0070300))
Roc1b, Roc1a, Diap1, UbcE2M, Roc2 (NEDD8 transferase activity (GO:0019788))
TP53INP, Utx, arm, tai, alien (nuclear hormone receptor binding (GO:0035257))
aos, vn, spi, kek1, dlg1, grk (epidermal growth factor receptor binding (GO:0005154))
arr, fz, smo, drl, fz2, fz4, fz3 (Wnt-activated receptor activity (GO:0042813))
phol, asf1, dgrn, CG1620, pnr, pho, MTA1-like (RNA polymerase II repressing transcription factor binding (GO:0001103))
betaggt-I, RabGGTa, Fnta, temp, RabGGTb (protein geranylgeranyltransferase activity (GO:0004661))
CG7789, cN-IIIB, veil, CG15743, NT5E-2, Nt5c, Nt5b (nucleotidase activity (GO:0008252))
spri, Shc, dome, Cbl, et (protein tyrosine kinase binding (GO:1990782))
Ddr, smal, SPARC, dpp, sog (collagen binding (GO:0005518))
eIF4E3, eIF4E1, eIF4E7, eIF4E4, eIF4E5 (eukaryotic initiation factor 4G binding (GO:0031370))
gny, xit, CG31139, rumi, Alg10 (glucosyltransferase activity (GO:0046527))
CG10413, NKCC, Ncc69, kcc, CG12773 (potassium:chloride symporter activity (GO:0015379))
l(2)gl, trbl, mnb, CG8060, CG8441, pcs (protein kinase inhibitor activity (GO:0004860))
sff, lok, par-1, KP78a, KP78b (tau-protein kinase activity (GO:0050321))
mRpS11, RpS13, RpS14a, RpS14b, mRpS6, CG17652, mTerf3 (small ribosomal subunit rRNA binding (GO:0070181))
dgt1, CG1894, mof, CG8677, tth, Rcd5, nsl1, Rcd1 (histone acetyltransferase activity (H4-K16 specific) (GO:0046972))
ver, RPA1, moi, RPA2, mre11, rad50, tea (single-stranded telomeric DNA binding (GO:0043047))
bsk, p38a, rl, Erk7, p38c, p38b (MAP kinase activity (GO:0004707))
wit, babo, sax, put, tkv (transforming growth factor beta-activated receptor activity (GO:0005024))
AOX3, ry, AOX4, AOX1, AOX2 (xanthine dehydrogenase activity (GO:0004854))
